Phenotype: mesothoracic tracheal primordium
Species: Drosophila melanogaster
Database: FlyBase phenotype annotations (phenotypic class, or the anatomical structure affected)
Description: Any tracheal primordium (FBbt:00005037) that is part of some mesothoracic segment (FBbt:00000018).
Identifier: FBbt:00000187
Parent terms: is a tracheal primordium; part of embryonic mesothoracic segment
Child terms with annotated genes: mesothoracic tracheal pit (2)

Genes whose perturbation gives this phenotype (1):
- Pten (Phosphatase and tensin homolog): Pten<c494> (germline clone, maternal effect) PMID:11740943

Further genes annotated to more specific terms (2):
Ubx Antp::Ubx
